Organism: Macaca mulatta
Source: Gene Ontology annotations
Aspect: molecular function
Evidence codes: IEA electronic annotation

Genes annotated directly (1):
- TRMT11 (tRNA methyltransferase 11 homolog): enables, IEA

GO term: tRNA (guanine(10)-N2)-methyltransferase activity
Catalysis of the reaction: guanosine(10) in tRNA + S-adenosyl-L-methionine = H+ + N(2)-methylguanosine(10) in tRNA + S-adenosyl-L-homocysteine.
Identifier: GO:0160102
Synonyms: tRNA (guanine(10)-N(2))-methyltransferase activity; tRNA (guanosine(10)-N(2))-methyltransferase activity
Parent terms: is a N-methyltransferase activity; is a tRNA (guanine) methyltransferase activity
